# Elevated urinary catecholamine level

Organism: Homo sapiens
Source: Human Phenotype Ontology gene annotations

The concentration of a catecholamine in the urine, normalized for urine concentration, is above the upper limit of normal.

Genes with this phenotype in their diseases (10):
- CCND1 (cyclin D1): Von Hippel-Lindau disease (ORPHA:892, frequent)
- MYCN (MYCN proto-oncogene, bHLH transcription factor): Neuroblastoma (ORPHA:635, very frequent)
- ALK (ALK receptor tyrosine kinase): Neuroblastoma (ORPHA:635, very frequent)
- LIN28B (lin-28 RNA binding posttranscriptional regulator B): Neuroblastoma (ORPHA:635, very frequent)
- PHOX2B (paired like homeobox 2B): Neuroblastoma (ORPHA:635, very frequent)
- HACE1 (HECT domain and ankyrin repeat containing E3 ubiquitin protein ligase 1): Neuroblastoma (ORPHA:635, very frequent)
- LMO1 (LIM domain only 1): Neuroblastoma (ORPHA:635, very frequent)
- VHL (von Hippel-Lindau tumor suppressor): Von Hippel-Lindau disease (ORPHA:892, frequent)
- SDHB (succinate dehydrogenase complex iron sulfur subunit B): pheochromocytoma/paraganglioma syndrome 4 (OMIM:115310)
- KIF1B (kinesin family member 1B): neuroblastoma, susceptibility to, 1 (OMIM:256700)

Further genes annotated to more specific terms (16):
EPAS1, MDH2, SDHA, SDHAF2, SLC6A2, TMEM127, DNMT3A, NF1, RET, SDHD, SLC25A11, FH, DBH, DLST, SDHC, MAX

Identifier: HP:0011976
Synonyms: Elevated urinary catecholamines
Parent terms: is a Abnormality of urine catecholamine level
Child terms with annotated genes: Elevated urinary norepinephrine level (18); Elevated urinary epinephrine level (17); Elevated urinary dopamine level (18)
